GO term: host-mediated suppression of symbiont invasion
Species: Homo sapiens
Database: Gene Ontology annotations
Description: A process in which a host inhibits or disrupts the entry of a symbiont into a host cell.
Identifier: GO:0046597
Synonyms: blocking of symbiont entry into host cell; negative regulation of viral penetration into host cell; prevention of symbiont entry into host cell
Parent terms: is a innate immune response; is a host-mediated perturbation of symbiont process
Aspect: biological process
Evidence codes: IBA biological aspect of ancestor; IDA direct assay; IEA electronic annotation; IMP mutant phenotype

Genes annotated directly (21):
- APCS (amyloid P component, serum): involved in, IDA (occurs in respiratory tract epithelial cell) PMID:23544079
- C9JQL5: involved in, IBA
- CD74 (CD74 molecule): involved in, IDA PMID:32855215
- CIITA (class II major histocompatibility complex transactivator): involved in, IDA PMID:32855215
- FCN1 (ficolin 1): involved in, IDA in interaction with taxon 197911 PMID:22851708
- FCN3 (ficolin 3): involved in, IMP (occurs in blood serum) in interaction with taxon 197911 PMID:22851708
- GSN (gelsolin): involved in, IMP (part of T cell) in interaction with taxon 11676 PMID:23575248
- IFITM1 (interferon induced transmembrane protein 1): involved in, IDA PMID:21253575; IDA PMID:23358889; IDA PMID:26354436; IBA
- IFITM2 (interferon induced transmembrane protein 2): involved in, IDA PMID:21253575; IDA PMID:23358889; IDA PMID:26354436; IDA PMID:33563656; 1 more
- IFITM3 (interferon induced transmembrane protein 3): involved in, IDA PMID:20943977; IDA PMID:21253575; IMP PMID:23358889; IDA PMID:26354436; 1 more
- IFNA2 (interferon alpha 2): involved in, IDA PMID:22783022
- LRRC15 (leucine rich repeat containing 15): involved in, IDA PMID:36228039; IDA PMID:36757924
- LY6E (lymphocyte antigen 6 family member E): involved in, IDA PMID:32641482; IDA PMID:32704094
- MID2 (midline 2): involved in, IDA PMID:18248090
- PTX3 (pentraxin 3): involved in, IDA PMID:23544079
- SNX3 (sorting nexin 3): involved in, IDA PMID:18767904
- TMEFF1 (transmembrane protein with EGF like and two follistatin like domains 1): involved in, IDA PMID:39048823; IDA PMID:39048830; IBA; IEA
- TRIM11 (tripartite motif containing 11): involved in, IMP PMID:18248090; IBA; IEA
- TRIM26 (tripartite motif containing 26): involved in, IDA PMID:18248090; IBA
- TRIM31 (tripartite motif containing 31): involved in, IMP PMID:18248090
- TRIM5 (tripartite motif containing 5): involved in, IDA PMID:18248090

Genes annotated directly: involved in, IEA (4):
TRIM8 TRIM25 TRIM10 TRIM59
